nuclear pore inner ring
Candida albicans SC5314, Gene Ontology annotations

A subcomplex of the nuclear pore complex (NPC) that forms the inner rings of the core scaffold, a lattice-like structure that gives the NPC its shape and strength. In S. cerevisiae, the two inner rings are each composed of Nup192p, Nup188p, Nup170p and Nup157p. In vertebrates, the two inner rings are each composed of Nup205, Nup188 and Nup155. Components are arranged in 8-fold symmetrical 'spokes' around the central transport channel. A single 'spoke', can be isolated and is sometimes referred to as the Nup170 complex.

Identifier: GO:0044611
Synonyms: Nup170 complex
Parent terms: is a nuclear protein-containing complex; part of nuclear pore
Aspect: cellular component
Evidence codes: IBA biological aspect of ancestor

Genes annotated directly (3):
- CAALFM_C105660CA (uncharacterized protein): part of, IBA
- CAALFM_CR00230WA (uncharacterized protein): part of, IBA
- NUP188 (Nup188p): part of, IBA
